Organism: Homo sapiens
Source: Harmonizome dataset GO Biological Process Annotations 2025
Set type: biological process
Association: gene-biological process associations from curated gene annotations
Measurement: association by literature curation

Genes (8):
FGF1, KANK2, OSR1, PAX2, PAX8, SALL1, WNT7B, WT1

Gene set: kidney epithelium development
The process whose specific outcome is the progression of an epithelium in the kidney over time, from its formation to the mature structure. An epithelium is a tissue that covers the internal or external surfaces of an anatomical structure. (Gene Ontology, GO_0072073)
Link: http://amigo.geneontology.org/amigo/term/GO:0072073
